Sordaria brevicollis: curated Gene Ontology annotations
Source: UniProt-GOA
Evidence codes: EXP inferred from experiment

extracellular region (cellular component, GO:0005576)
- AA14 (AA14 family lytic polysaccharide monooxygenase): located in, EXP PMID:38228212
